# EvgA

Organism: Escherichia coli K-12
Source: iModulonDB, PRECISE 278
Method: independent component analysis of RNA-seq profiles; genes with weights of opposite sign move in opposite directions

Genes (20):
- yfdX (protein YfdX): weight +0.311
- frc (formyl-CoA transferase): weight +0.281
- asr (periplasmic chaperone Asr): weight +0.277
- oxc (oxalyl-CoA decarboxylase): weight +0.251
- yfdV (putative transport protein YfdV): weight +0.246
- ydeO (DNA-binding transcriptional dual regulator YdeO): weight +0.243
- yegR (uncharacterized protein YegR): weight +0.210
- ydeP (putative oxidoreductase YdeP): weight +0.178
- ypdI (colanic acid synthesis putative lipoprotein YpdI): weight +0.176
- yfdE (acetyl-CoA:oxalate CoA-transferase): weight +0.175
- emrK (tripartite efflux pump membrane fusion protein EmrK): weight +0.168
- emrY (tripartite efflux pump membrane subunit EmrY): weight +0.140
- ogrK (prophage P2 late control protein OgrK): weight +0.116
- narU (nitrate/nitrite transporter NarU): weight +0.097
- narK (nitrate:nitrite antiporter NarK): weight +0.089
- narW (NarW, putative private chaperone for NarZ nitrate reductase subunit): weight +0.080
- rcnA (Ni(2(+))/Co(2(+)) exporter): weight -0.079
- narY (nitrate reductase Z subunit beta): weight +0.076
- narZ (nitrate reductase Z subunit alpha): weight +0.073
- btsT (pyruvate:H(+) symporter): weight +0.068

Regulator: EvgA
Function: Acid and osmotic stress response
Category: Stress Response
